Organism: Rattus norvegicus
Source: Gene Ontology annotations
Aspect: molecular function
Evidence codes: IDA direct assay; IEA electronic annotation; IPI physical interaction; ISO sequence orthology; ISS sequence or structural similarity

Genes annotated directly (3):
- Rasgrp4 (RAS guanyl releasing protein 4): enables, ISS; ISO
- Dgat1: enables, IDA PMID:14596837
- Cdipt (CDP-diacylglycerol--inositol 3-phosphatidyltransferase): enables, IPI with diglyceride PMID:7998949

Genes annotated directly: enables, IEA (28):
- Abca4 (ATP binding cassette subfamily A member 4)
- Arhgap45 (Rho GTPase activating protein 45)
- Braf (B-Raf proto-oncogene, serine/threonine kinase)
- Cdc42bpg (CDC42 binding protein kinase gamma)
- Chn1 (chimerin 1)
- Chn3 (chimerin 3)
- Dgkd
- Dgke
- Dgkh
- Dgkk
- Gmip (Gem-interacting protein)
- Ksr1 (kinase suppressor of ras 1)
- Ksr2 (kinase suppressor of ras 2)
- Pdzd8 (PDZ domain containing 8)
- Prkd3 (protein kinase D3)
- Racgap1 (Rac GTPase-activating protein 1)
- Rasgrp3 (RAS guanyl releasing protein 3)
- Rassf1 (Ras association domain family member 1)
- Stac (SH3 and cysteine rich domain)
- Stac2 (SH3 and cysteine rich domain 2)
- Stac3 (SH3 and cysteine rich domain 3)
- Tns1 (tensin 1)
- Tns2 (tensin 2)
- Tns3 (tensin 3)
- Unc13b (unc-13 homolog B)
- Unc13c (unc-13 homolog C)
- Vav2 (vav guanine nucleotide exchange factor 2)
- Vav3 (vav guanine nucleotide exchange factor 3)

Genes annotated directly: enables, IEA; ISO (4):
- Fitm1 (fat storage-inducing transmembrane protein 1)
- Pltp (phospholipid transfer protein)
- Fitm2 (fat storage-inducing transmembrane protein 2)
- Unc13a (unc-13 homolog A)

Genes annotated directly: enables, ISO (4):
Plin3, Rasgrp1, Xndc1n, Trpc2

GO term: diacylglycerol binding
Binding to a diacylglycerol, a diester of glycerol and two fatty acids.
Identifier: GO:0019992
Parent terms: is a lipid binding
